Disease: cleft soft palate
Species: Mus musculus
Database: Rat Genome Database disease ontology annotations
Description: A cleft palate that is characterized as a fissure type embryopathy that affects in varying degrees the soft palate.
Identifier: DOID:0110214
Synonyms: cleft velum; cleft velum palatinum
Parent terms: is a cleft palate
Evidence codes: IAGP association of genotype and phenotype; ISO sequence orthology

Genes annotated directly (9):
- Fryl (FRY like transcription coactivator): ISO from ClinVar PMID:25741868
- Gja1 (gap junction protein, alpha 1): ISO from ClinVar PMID:28492532
- Tcof1 (treacle ribosome biogenesis factor 1): ISO from ClinVar PMID:28492532
- Pgm1 (phosphoglucomutase 1): ISO from ClinVar PMID:19625727
- Hnrnpk (heterogeneous nuclear ribonucleoprotein K): ISO from ClinVar PMID:25741868
- Crebbp (CREB binding protein): ISO from ClinVar PMID:18414213
- Tgfbr2 (transforming growth factor, beta receptor II): IAGP from MouseDO
- Plod2 (procollagen lysine, 2-oxoglutarate 5-dioxygenase 2): ISO from ClinVar PMID:22689593
- Chd7 (chromodomain helicase DNA binding protein 7): ISO from ClinVar
